microRNA set: DCPS
Species: Homo sapiens
Database: miEAA, miRTarBase mature

microRNAs (25):
hsa-miR-6086, hsa-miR-3612, hsa-miR-2467-3p, hsa-miR-3614-5p, hsa-miR-4785, hsa-miR-665, hsa-miR-6840-3p, hsa-miR-4252, hsa-miR-377-5p, hsa-miR-4695-5p, hsa-miR-5186, hsa-miR-455-3p, hsa-miR-4257, hsa-miR-550b-2-5p, hsa-miR-650, hsa-miR-193b-3p, hsa-miR-1827, hsa-miR-6500-3p, hsa-miR-6511a-5p, hsa-miR-34b-3p, hsa-miR-1910-3p, hsa-miR-3174, hsa-miR-6499-3p, hsa-miR-6516-5p, hsa-miR-1227-3p
